Ddx5 (DEAD box helicase 5)
Mus musculus, ChIP-Atlas target genes

Method: ChIP-seq peaks within 1 kb of the transcription start site, averaged over public experiments; at most 1,000 genes are listed

Genes ranked by mean peak score (7):
Asmt, Oasl1, Crebzf, Sspn, Fth1, Fau, Ddx17
